Organism: Xenopus laevis
Source: Gene Ontology annotations
Aspect: biological process
Evidence codes: IEA electronic annotation; IMP mutant phenotype; ISS sequence or structural similarity

Genes annotated directly (11):
- cirbp.L (cold inducible RNA binding protein L homeolog): acts upstream of or within, IMP PMID:16600183; IEA
- cirbp.S (cold inducible RNA binding protein S homeolog): acts upstream of or within, IMP PMID:16600183; IEA
- ctdspl.S (CTD small phosphatase like S homeolog): acts upstream of or within, IMP PMID:26013826
- dvl2.L (dishevelled segment polarity protein 2 L homeolog): acts upstream of or within, IMP PMID:18981481
- elavl1.L (ELAV like RNA binding protein 1 L homeolog): acts upstream of or within, IMP PMID:9343402
- elavl1.S (ELAV like RNA binding protein 1 S homeolog): acts upstream of or within, ISS
- pou5f3.2.L (POU class 5 homeobox 3, gene 2 L homeolog): acts upstream of or within, IMP PMID:16860542
- pou5f3.L (POU class 5 homeobox 3, gene 1 L homeolog): acts upstream of or within, IMP PMID:16860542
- sfrp5.L (secreted frizzled-related protein 5 L homeolog): acts upstream of or within, IMP PMID:18981481
- tbpl2.L (TATA-box binding protein like 2 L homeolog): acts upstream of or within, IMP PMID:15345743
- wnt11b.L (wingless-type MMTV integration site family, member 11B L homeolog): acts upstream of or within, IMP PMID:18981481

Genes annotated directly: acts upstream of or within, IEA (13):
fzd1.L fzd1.S fzd2.L fzd2.S fzd7.L fzd7.S nodal1.L nodal1.S nodal2.L nodal5.2.L nodal5.L nodal6.L smad2.L

Further genes annotated to more specific terms (58):
- zbtb33.S (zinc finger and BTB domain containing 33 S homeolog)
- ventx1.2.S (VENT homeobox 1, gene 2 S homeolog)
- sdc4.S (syndecan 4 S homeolog)
- eomes.L (eomesodermin L homeolog)
- prickle1.S (prickle planar cell polarity protein 1 S homeolog)
- pou5f3.2.S (POU class 5 homeobox 3, gene 2 S homeolog)
- pou5f3.S (POU class 5 homeobox 3, gene 1 S homeolog)
- prickle1.L (prickle planar cell polarity protein 1 L homeolog)
- foxa1.S (forkhead box A1 S homeolog)
- erbb4.L (erb-b2 receptor tyrosine kinase 4 L homeolog)
- cxcr4.S (C-X-C motif chemokine receptor 4 S homeolog)
- sox3.S (SRY-box 3 S homeolog)
- wdpcp.L (WD repeat containing planar cell polarity effector L homeolog)
- tbx20.L (T-box 20 L homeolog)
- tle4.S (TLE family member 4, transcriptional corepressor S homeolog)
- septin7.L (septin 7 L homeolog)
- foxa4.S (forkhead box A4 S homeolog)
- stat3.L (signal transducer and activator of transcription 3 gene 1 L homeolog)
- nat8.6.S (N-acetyltransferase 8 gene 6 S homeolog)
- pou5f3.3.L (POU class 5 homeobox 3, gene 3 L homeolog)
- ccdc88c.L (coiled-coil domain containing 88C L homeolog)
- c2h2orf49.L (chromosome 2 C2orf49 homolog L homeolog)
- p2ry4.L (pyrimidinergic receptor P2Y, G-protein coupled, 4 L homeolog)
- zic2.L (Zic family member 2 L homeolog)
- cxcl12.L (C-X-C motif chemokine ligand 12 L homeolog)
- gpr4l.L (G protein-coupled receptor 4 like gene 1 L homeolog)
- rab7a.L (RAB7A, member RAS oncogene family L homeolog)
- pnhd.L (pinhead L homeolog)
- sox7.L (SRY-box 7 L homeolog)
- gdf3.S (growth differentiation factor 3 S homeolog)
- foxa2.S (forkhead box A2 S homeolog)
- ventx1.L (VENT homeobox 1 gene 1 L homeolog)
- foxd3.L (forkhead box D3 L homeolog)
- foxa4.L (forkhead box A4 L homeolog)
- vegt.L (vegt protein L homeolog)
- sox17a.S (SRY-box alpha 17 S homeolog)
- foxh1.2.L (forkhead box H1, gene 2 L homeolog)
- foxa2.L (forkhead box A2 L homeolog)
- sox17a.L (SRY-box 17 alpha L homeolog)
- ralbp1.S (ralA binding protein 1 S homeolog)
- lhx1.L (LIM homeobox 1 L homeolog)
- insm1.L (insulinoma associated 1 L homeolog)
- sdc4.L (syndecan 4 L homeolog)
- nlk.2.S (nemo-like kinase, gene 2 S homeolog)
- zic2.S (Zic family member 2 S homeolog)
- stat3.2.L (signal transducer and activator of transcription 3, gene 2 L homeolog)
- otx2.S (orthodenticle homeobox 2 S homeolog)
- vangl2.S (VANGL planar cell polarity protein 2 S homeolog)
- fgf8.L (fibroblast growth factor 8 L homeolog)
- sia1.L (siamois homeodomain 1 L homeolog)
- pou5f3.3.S (POU class 5 homeobox 3, gene 3 S homeolog)
- ventx1.S (VENT homeobox 1 gene 1 S homeolog)
- vangl2.L (VANGL planar cell polarity protein 2 L homeolog)
- foxa1.L (forkhead box A1 L homeolog)
- nphp3.L (nephronophthisis 3 (adolescent) L homeolog)
- map3k7.L (mitogen-activated protein kinase kinase kinase 7 L homeolog)
- foxh1.L (forkhead box H1 L homeolog)
- cxcr4.L (C-X-C motif chemokine receptor 4 L homeolog)

GO term: gastrulation
A complex and coordinated series of cellular movements that occurs at the end of cleavage during embryonic development of most animals. The details of gastrulation vary from species to species, but usually result in the formation of the three primary germ layers, ectoderm, mesoderm and endoderm.
Identifier: GO:0007369
Parent terms: is a embryonic morphogenesis
Child terms with annotated genes: gastrulation with mouth forming second (17); formation of primary germ layer (37); cell migration involved in gastrulation (14); convergent extension involved in gastrulation (16)
